Organism: Homo sapiens
Source: Human Phenotype Ontology gene annotations

Genes with this phenotype in their diseases (1):
- C1GALT1C1 (C1GALT1 specific chaperone 1): hemolytic uremic syndrome, atypical, 8, with rhizomelic short stature (OMIM:301110, 1/2)

Phenotype: Moderate proteinuria
Moderately increased levels of protein in the urine (500-1000 mg per day in adults).
Identifier: HP:0012596
Parent terms: is a Proteinuria
